MES
Homo sapiens, Probes & Drugs

Targets (8):
- ACHE (acetylcholinesterase (Yt blood group)): inhibitor
- AMPC: biochemical pActivity 4.0
- BCHE (butyrylcholinesterase): inhibitor
- BLAZ: inhibitor
- CMA1 (chymase 1): inhibitor
- GLMS: inhibitor
- HSD11B1 (hydroxysteroid 11-beta dehydrogenase 1): inhibitor
- PDF (peptide deformylase, mitochondrial): inhibitor
